GO term: beta-catenin-TCF complex
Species: Caenorhabditis elegans
Database: Gene Ontology annotations
Description: A protein complex that contains beta-catenin and a member of the T-cell factor (TCF)/lymphoid enhancer binding factor (LEF) family of transcription factors.
Identifier: GO:1990907
Parent terms: is a RNA polymerase II transcription regulator complex
Aspect: cellular component
Evidence codes: IBA biological aspect of ancestor

Genes annotated directly (2):
- pop-1 (Protein pop-1): part of, IBA
- pygo-1 (BZIP domain-containing protein;SH3 domain-containing protein): part of, IBA
